# gastric cardia carcinoma

Organism: Rattus norvegicus
Source: Alliance of Genome Resources disease annotations
Evidence codes: IEA electronic annotation

Associated genes (1):
- Xrcc1 (X-ray repair cross complementing 1): implicated via orthology, IEA based on XRCC1 (Hsa)

Further genes annotated to more specific terms (1):
Alb

Identifier: DOID:6270
Synonyms: carcinoma of cardia of stomach
Parent terms: is a cardia cancer; is a stomach carcinoma
Child terms with annotated genes: gastric cardia adenocarcinoma (2)
